kinker from conflicting forward and backward body bend propagation
Caenorhabditis elegans, WormBase phenotype annotations

Animals exhibit a kinker phenotype that is due to conflicting, simultaneous forward and backward propagating bending waves.

Identifier: WBPhenotype:0002548
Synonyms: conflicted kinker
Parent terms: is a kinker
Child terms with annotated genes: conflicted kinker with gradual backward movement (2)

Genes whose perturbation gives this phenotype (2):
- unc-7 (Innexin;Innexin unc-7): (allele) WBPaper00040432
- unc-9 (Innexin;Innexin unc-9): (allele) WBPaper00040432
